# autosomal dominant progressive external ophthalmoplegia with mitochondrial DNA deletions 4

Organism: Xenopus tropicalis
Source: Alliance of Genome Resources disease annotations
Evidence codes: IEA electronic annotation

A chronic progressive external ophthalmoplegia that has material basis in heterozygous mutation in the POLG2 gene on chromosome 17q23.3.

Associated genes (3):
- polg (polymerase (DNA) gamma, catalytic subunit): implicated via orthology, IEA based on PolG1 (Dme)
- polg2 (polymerase (DNA directed), gamma 2, accessory subunit): implicated via orthology, IEA based on POLG2 (Hsa), PolG2 (Dme)
- twnk (twinkle mtDNA helicase): implicated via orthology, IEA based on mtDNA-helicase (Dme)

Identifier: DOID:0111525
Synonyms: PEOA4; progressive external ophthalmoplegia, autosomal dominant 4
Parent terms: is a autosomal dominant disease; is a chronic progressive external ophthalmoplegia
